Organism: Homo sapiens
Source: Enrichr library Rummagene signatures
Set type: gene sets mined from supplementary tables of open-access papers
Resource: https://rummagene.com/

Labelled down (18):
BTG1 GGT7 HDAC1 HMGB1 HMOX1 ID1 IP6K2 JAG1 NGFR PHLDB1 PM20D1 SMOC2 SOCS3 SPARC SRSF6 THBS3 TM7SF2 ZNF703

Gene list: PMC9538974-JCB 202111137 TableS3.xlsx-AD16 EX527 Down Genes GO BP-Unnamed 59
Study: PMC9538974
